# tetrahydrofolate metabolic process

Organism: Xenopus tropicalis
Source: Gene Ontology annotations
Aspect: biological process
Evidence codes: IBA biological aspect of ancestor; IEA electronic annotation

The chemical reactions and pathways involving tetrahydrofolate, 5,6,7,8-tetrahydrofolic acid, a folate derivative bearing additional hydrogens on the pterin group.

Genes annotated directly (6):
- dhfr (dihydrofolate reductase): acts upstream of or within, IEA
- LOC100486206: acts upstream of or within, IEA
- mthfd1l (methylenetetrahydrofolate dehydrogenase (NADP+ dependent) 1 like): acts upstream of or within, IEA
- mtr (5-methyltetrahydrofolate-homocysteine methyltransferase): involved in, IBA
- shmt1 (serine hydroxymethyltransferase 1 (soluble)): involved in, IBA
- shmt2 (serine hydroxymethyltransferase 2 (mitochondrial)): involved in, IBA

Further genes annotated to more specific terms (9):
mthfs, mthfd1, aasdhppt, mthfd2, aldh1l1, gch1, mthfr, aldh1l2, mthfd2l

Identifier: GO:0046653
Synonyms: tetrahydrofolate metabolism
Parent terms: is a folic acid-containing compound metabolic process
Child terms with annotated genes: 10-formyltetrahydrofolate metabolic process (5); tetrahydrofolate biosynthetic process (11)
